microRNA set: embryonic cranial skeleton morphogenesis (GO:0048701)
Species: Rattus norvegicus
Database: miEAA, GO Annotations indirect mature

microRNAs (4):
- rno-miR-1-3p
- rno-miR-203a-3p
- rno-miR-34a-3p
- rno-miR-503-5p
